Gene set: hsa-miR-450a-5p
Species: Homo sapiens
Database: Enrichr library miRTarBase 2017
Set type: experimentally supported targets of a microRNA
Resource: http://mirtarbase.mbc.nctu.edu.tw/

Genes (17):
DUSP10, WIPF2, MBL2, QSER1, FBXW11, SF3A1, GPR155, HNRNPK, HOXD11, STAT1, DIS3, C1D, ARSK, CEP97, SPINDOC, INSL6, CHD2
